# Dupuytren's Disease

Organism: Homo sapiens
Source: DisGeNET, all sources
Class: Disease or Syndrome

Score 0.1 to 0.3 (8):
SFRP4, WNT2, EPDR1, EIF3E, TIMP2, DUXA, LINC01592, CEP295NL

Score below 0.1, mostly text-mined (51):
- TGFB1 (transforming growth factor beta 1)
- HLA-DRB1 (major histocompatibility complex, class II, DR beta 1)
- TGFB2 (transforming growth factor beta 2)
- CTNNB1 (catenin beta 1)
- MB (myoglobin)
- MMP2 (matrix metallopeptidase 2)
- MMP14 (matrix metallopeptidase 14)
- POSTN (periostin)
- ACTA2 (actin alpha 2, smooth muscle)
- AGER (advanced glycosylation end-product specific receptor)
- AGTR1 (angiotensin II receptor type 1)
- AGTR2 (angiotensin II receptor type 2)
- ALDH2 (aldehyde dehydrogenase 2 family member)
- AR (androgen receptor)
- ATM (ATM serine/threonine kinase)
- BCL2 (BCL2 apoptosis regulator)
- RUNX2 (RUNX family transcription factor 2)
- KLF6 (KLF transcription factor 6)
- CRK (CRK proto-oncogene, adaptor protein)
- MAPK14 (mitogen-activated protein kinase 14)
- ELAVL2 (ELAV like RNA binding protein 2)
- FN1 (fibronectin 1)
- HFE (homeostatic iron regulator)
- TNC (tenascin C)
- IGF1R (insulin like growth factor 1 receptor)
- MKI67 (marker of proliferation Ki-67)
- MMP9 (matrix metallopeptidase 9)
- ROR2 (ROR family WNT receptor 2)
- PIP (prolactin induced protein)
- PPP1R1A (protein phosphatase 1 regulatory inhibitor subunit 1A)
- MAPK1 (mitogen-activated protein kinase 1)
- MAPK3 (mitogen-activated protein kinase 3)
- PTN (pleiotrophin)
- THY1 (Thy-1 cell surface antigen)
- TNF (tumor necrosis factor)
- AIMP2 (aminoacyl tRNA synthetase complex interacting multifunctional protein 2)
- SQSTM1 (sequestosome 1)
- SLC33A1 (solute carrier family 33 member 1)
- GRAP2 (GRB2 related adaptor protein 2)
- LRRC17 (leucine rich repeat containing 17)
- YAP1 (Yes1 associated transcriptional regulator)
- AHSA1 (activator of HSP90 ATPase activity 1)
- RNF19A (ring finger protein 19A, RBR E3 ubiquitin protein ligase)
- POLDIP2 (DNA polymerase delta interacting protein 2)
- DHDH (dihydrodiol dehydrogenase)
- DUOX2 (dual oxidase 2)
- DUOX1 (dual oxidase 1)
- MIB1 (MIB E3 ubiquitin protein ligase 1)
- ROMO1 (reactive oxygen species modulator 1)
- ZFP57 (ZFP57 zinc finger protein)
- PGR-AS1 (PGR antisense RNA 1)

UMLS: C4082974
